Absent Hippocampal Commissure MP:0008223
Mus musculus, Enrichr library MGI Mammalian Phenotype Level 4 2024

Set type: genes associated with a phenotype
Resource: http://www.informatics.jax.org/

Genes (12):
Draxin Dclk1 Prdm8 Ntn1 Gli3 Bhlhe22 Lhx5 Hesx1 Arx Map1b Arhgap35 Dcc
